Organism: Homo sapiens
Source: miEAA, miRBase Seed family mature

microRNAs (1):
hsa-miR-5589-3p

microRNA set: GCACAUG
